Stylophora pistillata: curated Gene Ontology annotations
Source: UniProt-GOA
Evidence codes: EXP inferred from experiment; IDA direct assay

2',3'-cyclic GMP-AMP binding (molecular function, GO:0061507)
- STING2 (Stimulator of interferon genes protein 2): enables, IDA PMID:37379839
- STING5 (Stimulator of interferon genes protein 5): enables, IDA PMID:37379839
- STING7 (Stimulator of interferon genes protein 7): enables, IDA PMID:37379839
- STING1 (Stimulator of interferon genes protein 1): enables, IDA PMID:37379839

2',3'-cyclic GMP-AMP synthase activity (molecular function, GO:0061501)
- cGLR2 (Cyclic GMP-AMP synthase-like receptor 2): enables, IDA PMID:37379839

3',3'-cyclic GMP-AMP binding (molecular function, GO:0140703)
- STING7: enables, IDA PMID:37379839
- STING3 (Stimulator of interferon genes protein 3): enables, IDA PMID:37379839

cyclic-di-AMP binding (molecular function, GO:0180001)
- STING3: enables, IDA PMID:37379839

cyclic-di-GMP binding (molecular function, GO:0035438)
- STING7: enables, IDA PMID:37379839
- STING3: enables, IDA PMID:37379839

diadenylate cyclase activity (molecular function, GO:0106408)
- P0DXC0 (Cyclic GMP-AMP synthase-like receptor 3): enables, EXP PMID:37379839

double-stranded DNA binding (molecular function, GO:0003690)
- P0DXC0: enables, IDA PMID:37379839

double-stranded RNA binding (molecular function, GO:0003725)
- cGLR1 (Cyclic GMP-AMP synthase-like receptor 1): enables, IDA PMID:37379839

nucleotidyltransferase activity (molecular function, GO:0016779)
- cGLR1: enables, IDA (has output 3',3'-cUAMP(2-)) PMID:37379839
- P0DXC0: enables, IDA (has output cyclic di-AMP(2-)) PMID:37379839
